Panel: Amyloidosis
Organism: Homo sapiens
Source: PanelApp Australia gene panels (green: diagnostic grade; amber: borderline; red: low evidence)
This panel contains genes that cause amyloidosis, characterised by a buildup of abnormal amyloid deposits in the heart, brain, kidneys, spleen and other parts of the body. The panel was originally named "Renal Amyloidosis" and was developed by the KidGen Collaborative. It is also a consensus panel used by VCGS and RMH.

Genes on the panel (11):
- APOC2 (apolipoprotein C2): amber, (monoallelic; APOC2-related amyloidosis, MONDO:0019065) PMID:39547356 PMID:27297947
- B2M (beta-2-microglobulin): amber, (monoallelic; variant ABeta2M amyloidosis	MONDO:0017810) PMID:22693999 PMID:37223323
- TTR (transthyretin): green, (monoallelic; hereditary ATTR amyloidosis MONDO:0017132) PMID:20301373 PMID:38484868
- GSN (gelsolin): green, (both monoallelic and biallelic (but biallelic mutations cause a more severe disease form); Amyloidosis, Finnish type, MIM#105200) PMID:28139293 PMID:8395367
- NLRP3 (NLR family pyrin domain containing 3): green, (monoallelic; Muckle-Wells syndrome, MIM#191900) PMID:28229991
- APOA1 (apolipoprotein A1): green, (monoallelic; Amyloidosis, 3 or more types, MIM#105200) PMID:29968409
- OSMR (oncostatin M receptor): green, (monoallelic; primary cutaneous amyloidosis MONDO:0015301) PMID:19375894 PMID:19528426
- GPNMB (glycoprotein nmb): green, (biallelic; amyloidosis, primary localized cutaneous, 3 MONDO:0054765) PMID:29336782
- APOA4 (apolipoprotein A4): green, (monoallelic; Hereditary amyloidosis, MONDO:0018634, APOA4-related; Tubulointerstitial kidney disease, autosomal dominant 6, MIM#	621106)
- FGA (fibrinogen alpha chain): green, (monoallelic; Amyloidosis, familial visceral, MIM#105200) PMID:8639778
- LYZ (lysozyme): green, (monoallelic; Amyloidosis, renal, MIM#105200) PMID:8464497
